LINC00052 (Homo sapiens): relations recorded in MSigDB transcription factor motif sets

LINC00052 has its expression controlled by PITX2; POU1F1; POU2F1; POU3F2.